microRNA set: CD4-positive, alpha-beta T cell differentiation (GO:0043367)
Species: Homo sapiens
Database: miEAA, GO Annotations indirect mature

microRNAs (2):
hsa-miR-26b-5p, hsa-miR-146a-5p
